# miR-192 (microRNA 192)

Organism: Homo sapiens
Source: LncTarD

Negatively regulated targets (1):
- HOTTIP (HOXA distal transcript antisense RNA): Hepatocellular carcinoma, sponge, tumorigenesis(+); PMID 26710269
